septopallidal core nucleus
Mus musculus, Enrichr library Allen Brain Atlas

Set type: genes expressed above or below the brain average in a brain structure
Resource: http://www.brain-map.org/

Up-regulated or higher (301):
Acsl5 Actn1 Adam12 Adcy5 Adora2a Agbl2 Akap1 Hap1 Arhgef9 Arpc1a Arx Ascl1 ATP5J2-PTCD1 Baiap2 Bcl11b Bhlhb9 Btg3 C14ORF80 C20ORF27 C2cd2l C9ORF116 Ca1 Ca11 Ca12 Hpca
Cacna1e Cacna2d3 Cadm1 Cpb1 Carhsp1 Cartpt Cbr3 Ccdc6 Ccdc7a Ccna2 Cd79b Cdc42ep3 Cdk4 Cdo1 Cemip2 Cfap70 Cftr Chmp1b Chn2 Chrm1 Chrm4 Chrna2 Clip4 Cntnap2 Cntnap3
Col6a1 Cpne5 Cpsf3 Crabp1 Crisp2 Crocc Crybg3 Crym Csmd3 Cyria Dbr1 Dclk2 Dcx Ddb2 Ddx5 Dgat2 Dgkb Dlg2 Dlk1 Dlx2 Dlx6 Dock10 Dppa2 Dpy19l3 Drd1
Drd2 Drd3 Dzip1l Efhc2 Elmo1 Elmod1 Erlin1 Ets2 Evpl Ezr Fabp7 Fam110b Fam114a2 Fgf6 Fkbp1a Flrt3 Flt3l Foxm1 Gabrg3 Gad1 Gad2 Galnt13 Glt6d1 Gnal Gnb4
Gng7 Gpank1 Gpr149 Gpr6 Gpr83 Gpr88 Gprin3 Grm3 Grm7 Gtf3a Gucy1a1 H2az2 Hexb Hmgn1 Hmgxb3 Hoxa10 Htr1b Hyal2 Inf2 Itgb1bp1 Itm2c Itprip Ivns1abp Jph4 Kazn
Kcna4 Kcna5 Kcnab1 Kcnip2 Kcnj2 Kcnq5 Kctd12 KIAA1211L Kif18b Klf5 Klhl29 Klhl7 Lca5 Lhx6 Lhx9 Lin7a Lingo3 LOC101929469 Lpcat1 Lpl Lratd1 Lypd1 Malt1 Man1a Map2k1
Map6d1 Mccc2 Mchr1 Med16 Meis2 MGC50722 Mid2 Mrtfa Msx2 Neto1 Nherf1 Nnat Nphp1 Nprl3 Npy2r Nrg2 Nt5c1b Ntn1 Ntrk1 Nts Opn4 Oprk1 OR1I1 Or51f2 Osbpl8
Pard3 Pbx3 Pcdh8 Pcdhga10 Pcdhga9 Pde10a Pde1c Pde7b Pdyn Peg10 Penk Pgpep1l Phka1 Pitpnm2 Piwil2 Plcd3 Plcl2 Plk2 Pmm2 Pou3f4 Ppp1r1b Ppp1r2 Ppp1r9a Ppp3ca Prkar2b
Prkch Prkg1 Prpf38b Psapl1 Ptpn5 Rab40b Rap2b Rarb Rasal1 Rasd2 Rem2 Rfc2 Rgs2 Rgs20 Rgs9 Rgs9bp Ric8b Rin1 Ripor2 Rnasel Robo1 Rps6ka2 Rps6ka4 Rps6ka5 Rragd
S100pbp Samd12 Serpina9 Serpinb2 Sertad4 Sesn3 Sf3b1 Sfpq Sgcz Sh2d5 Shisa9 Shkbp1 Sipa1l1 Slc17a8 Slc35d3 Slc39a2 Smpd3 Snx25 Sowaha Sox8 Spag11b Spata13 Spg21 Spock3 Srd5a2
Srsf7 Ssbp4 St8sia3 Stard5 Stk26 Stra6 Strn Syt10 Sytl5 Taar5 Taar9 Tac1 Tacr1 Tbc1d16 Tbxa2r Tcerg1l Tdrd7 Tesc Tff3 Thbs3 Tial1 Tiam2 Tifa Tmed1 Tmem131l
Tmod1 Tmtc2 Tmtc4 Tomm70a Top2a Tox4 Traip Trerf1 Trhr Trim59 Tsc22d1 Tyro3 Unc79 Upb1 Wfdc9 Wfs1 Wnt16 Wnt2 Zan Zbtb20 Zdbf2 Zeb1 Zfyve21 Zmym3 ZNF595
Zswim6

Down-regulated or lower (299):
A1bg, A4galt, Aard, Acaca, Adamtsl2, Adamtsl4, Adra2a, Aebp1, Agap3, Aifm3, Aimp2, Alg1, Allc, Angpt1, Angptl4, Ankrd34c, Ap3m1, Apba1, Aplnr, Arap1, Arhgap17, Arhgdig, Ascc3, Asgr1, Tat,
Atmin, Atpsckmt, B3gnt4, Bcdin3d, Bend6, Bmp6, C10ORF88, C12ORF29, C1ORF194, C1ra, C2ORF72, C7ORF55, C8ORF59, Cacybp, Cars1, Cbx8, Ccdc137, Cd3d, Cds2, Cenpq, Ckmt2, Cldn23, Clk3, Cmtm3, Cpeb1,
Crisp1, Crybb2, Crygc, Csnk1g3, Cstb, Ctif, Cubn, Cxcl3, Ddx11, Ddx56, Dhx29, Dio1, Dok4, Dqx1, Drg2, Edem2, Efr3a, EIF2S3, Eml2, Eml4, Entr1, Ephb2, Ergic1, Eri1, Erp27,
Etnk2, Exog, Fads3, Fbxo17, Foxi1, Foxn2, Foxo4, Frmpd1, Fsd1l, Fth1, Gale, Gas6, Gfral, Gins4, Gja8, Glb1, Gle1, Glrx5, Gnas, Gnaz, Gng3, Gns, Golph3l, Gpat2, Gpn1,
Gpr108, Gpr137, Hax1, Hdac7, Hdhd3, Hecw1, Hemk1, Hsd17b14, Hsh2d, Htra2, Idi1, Ifi35, Irf9, Itga1, Itgad, Kcnc4, Kcne2, Kdm4c, Kif13b, Kif6, Klc2, Klhl26, Kpna1, Krt27, Lax1,
Lcat, Lig3, Lim2, LOC102723899, Lrrcc1, Lrrn4cl, Lsamp, Ltbp3, Mafg, Magee2, Manba, Map2k2, Mapk13, Mapkapk2, Marchf8, Mast1, Mastl, Mcm9, Med22, Mef2b, Mepe, Mfsd6, Minpp1, Mmaa, Mpdz,
Mreg, Mrpl47, Mrpl52, Mrps24, Mrps34, Mtch2, Mtf1, Myof, Naa20, Ndst2, Nfic, Nmnat1, Nol10, Npbwr1, Nrn1, Nsdhl, Nxph4, Oas3, Ogdhl, Optn, Or2b11, Or52l1, Osgepl1, Otc, Otog,
Otor, P4ha2, Pakap, Parp10, Pars2, Pcdhb16, Pde6c, Pdk3, Phyh, Pias3, Pklr, Pla2g7, Plaat3, Plg, Plin5, Pnpla2, Pnpla3, Poglut1, Polr3k, Pomp, Pon2, Pparg, Ppm1a, Ppm1g, Ppp1r14d,
Prdx4, Prelp, Prss58, Ptgis, Ptprcap, Pus7l, Rab10, Rab11a, Rab11fip5, Rab38, Rab43, Rbm38, Reep4, REG1A, Rhbdf2, Rhoc, Rnf170, Rnf185, Rnf213, Rptn, Rusc2, Rwdd1, Sack1e, Sack1h, Scand1,
Sec24b, Sfn, Sgsh, Sh2b2, Sh3gl2, Shox2, Slc17a3, Slc20a1, Slc22a12, Slc25a20, Slc2a6, Slc38a12, Slc38a7, Slc39a12, Slc6a2, Smg6, Snap91, Snrnp25, Spa17, Spam1, Srp19, St3gal3, Stap2, Stmn3, Stmn4,
Stxbp1, Taf13, Tas1r2, Tbc1d1, Tdp2, Tekt5, Telo2, Terf2, Tigd5, Timm50, Tle6, Tmem150c, Tmem154, Tmem171, Tmem71, Tomm22, Traf2, Traf5, Traf7, Tsc22d4, Tsen2, Tspan6, Ttbk1, Ttll5, Ttll7,
Tubd1, Tymp, Ubap1, UGT2B7, Usp32, Usp44, Usp8, Vamp1, Vps13a, Vps18, Vps36, Wiz, Wwox, Xpo4, Yars1, Zbtb4, Zcchc2, Zfp609, Zfyve19, Zic3, Zkscan6, ZNF35, ZNF665, Znhit6
